# PMC4037353 F1

Organism: Homo sapiens
Source: Enrichr library PFOCR Pathways 2023
Set type: genes read from a pathway figure of a published paper
Resource: https://pfocr.wikipathways.org/

Genes (9):
- NCOR2 (nuclear receptor corepressor 2)
- PTEN (phosphatase and tensin homolog)
- PHLPP2 (PH domain and leucine rich repeat protein phosphatase 2)
- GC (GC vitamin D binding protein)
- ICOS (inducible T cell costimulator)
- TH (tyrosine hydroxylase)
- RORA (RAR related orphan receptor A)
- BCL6 (BCL6 transcription repressor)
- CD4 (CD4 molecule)

Study: PMC4037353
